Organism: Caenorhabditis elegans
Source: WormBase phenotype annotations

Genes whose perturbation gives this phenotype (2):
- lin-39 (Homeobox protein lin-39): (allele) WBPaper00028400
- unc-18 (Acetylcholine regulator unc-18): (allele) WBPaper00053312

Phenotype: sperm transfer initiation defective
Any defect in the movement of sperm out of the seminal vesicle and into the vas deferens following tonic insertion of spicules into the mating partner compared to control.
Identifier: WBPhenotype:0000403
Parent terms: is a sperm transfer defective
